# TSSK6 (testis specific serine kinase 6)

Organism: Homo sapiens
Source: KEA3, HIPPIE library
Content: binding partners from HIPPIE

Interacting proteins (19):
H2AC20, HSPA8, H2AX, CCT5, HSP90AB1, HSPA4, CCT2, CCT4, CCT6A, CCT7, MBP, CCT3, APP, CDC37, HSP90AA1, CCT8, FKBP5, PSMD2, TCP1
